nuclear periphery
Xenopus tropicalis, Gene Ontology annotations

The portion of the nuclear lumen proximal to the inner nuclear membrane.

Identifier: GO:0034399
Parent terms: is a cellular anatomical structure; part of nuclear lumen
Child terms with annotated genes: nuclear lamina (5)
Aspect: cellular component
Evidence codes: IBA biological aspect of ancestor; IEA electronic annotation; ISS sequence or structural similarity

Genes annotated directly (4):
- anapc4 (anaphase promoting complex subunit 4): is active in, IBA
- ebna1bp2 (EBNA1 binding protein 2): is active in, IBA
- nup93 (nucleoporin 93kDa): located in, ISS
- tpr (translocated promoter region, nuclear basket protein): located in, IEA

Further genes annotated to more specific terms (5):
- narf (nuclear prelamin A recognition factor)
- lmna (lamin A/C)
- lmnb1 (lamin B1)
- lmnb2 (lamin B2)
- lmnb3 (lamin B3)
